GO term: regulation of blood pressure
Species: Danio rerio
Database: Gene Ontology annotations
Description: Any process that modulates the force with which blood travels through the circulatory system. The process is controlled by a balance of processes that increase pressure and decrease pressure.
Identifier: GO:0008217
Synonyms: blood pressure regulation
Parent terms: is a regulation of biological quality; part of blood circulation
Child terms with annotated genes: regulation of systemic arterial blood pressure (13); negative regulation of blood pressure (5); positive regulation of blood pressure (2)
Aspect: biological process
Evidence codes: IBA biological aspect of ancestor; IEA electronic annotation

Genes annotated directly (1):
- agtrap (angiotensin II receptor associated protein): involved in, IBA

Genes annotated directly: involved in, IEA (8):
ednrab, ednrba, ednrbb, urp1, uts2a, uts2b, uts2r4, uts2r5

Further genes annotated to more specific terms (15):
- ace (angiotensin I converting enzyme (peptidyl-dipeptidase A) 1)
- adm2b (adrenomedullin 2b)
- adma (adrenomedullin a)
- admb (adrenomedullin b)
- adrb3a (adrenoceptor beta 3a)
- agtr1a (angiotensin II receptor, type 1a)
- apln (apelin)
- ccdc80 (coiled-coil domain containing 80)
- edn2 (endothelin 2)
- enpep (glutamyl aminopeptidase)
- nos1 (nitric oxide synthase 1 (neuronal))
- nppa (natriuretic peptide A)
- nppb (natriuretic peptide B)
- si:ch211-202p1.5 (si:ch211-202p1.5)
- spx (spexin hormone)
